NR1D2
Homo sapiens, miEAA, miRTarBase mature

microRNAs (42):
hsa-miR-27a-3p, hsa-miR-373-3p, hsa-miR-132-3p, hsa-miR-302e, hsa-miR-1273c, hsa-miR-3683, hsa-miR-766-3p, hsa-miR-520e-3p, hsa-miR-3681-3p, hsa-miR-6837-3p, hsa-miR-27b-3p, hsa-miR-744-5p, hsa-miR-519c-3p, hsa-miR-128-3p, hsa-miR-302c-3p, hsa-miR-6843-3p, hsa-miR-6754-3p, hsa-miR-6848-3p, hsa-miR-519e-5p, hsa-miR-302a-3p, hsa-miR-216a-3p, hsa-miR-10a-5p, hsa-miR-3611, hsa-miR-3925-3p, hsa-miR-520b-3p,
hsa-miR-3185, hsa-miR-509-3p, hsa-miR-519b-3p, hsa-miR-302b-3p, hsa-miR-515-5p, hsa-miR-513a-5p, hsa-miR-601, hsa-miR-520a-3p, hsa-miR-125a-5p, hsa-miR-412-3p, hsa-miR-520c-3p, hsa-miR-520d-3p, hsa-miR-519a-3p, hsa-miR-302d-3p, hsa-miR-372-3p, hsa-miR-145-5p, hsa-miR-5195-3p
